Disease: acute pancreatitis
Species: Drosophila melanogaster
Database: Alliance of Genome Resources disease annotations
Description: A pancreatitis that is characterized by inflammation of the pancreas over a short period of time and has symptoms of severe abdominal pain, nausea, vomiting, diarrhea, fever, and shock.
Identifier: DOID:2913
Parent terms: is a pancreatitis
Child terms with annotated genes: acute necrotizing pancreatitis (26)
Evidence codes: IEA electronic annotation

Associated genes (29):
- SERCA (Sarco/endoplasmic reticulum Ca(2+)-ATPase): marker via orthology, IEA based on Atp2a2 (Rno)
- Spn88Eb (Serpin 88Eb): marker via orthology, IEA based on SERPINA1 (Hsa), Serpinf1 (Rno) | implicated via orthology, IEA based on SERPINC1 (Hsa)
- Spn28Da (Serpin 28Da): implicated via orthology, IEA based on SERPINC1 (Hsa) | marker via orthology, IEA based on SERPINA1 (Hsa), Serpinf1 (Rno)
- Gss2 (Glutathione synthetase 2): marker via orthology, IEA based on Gss (Rno)
- Gss1 (Glutathione synthetase 1): marker via orthology, IEA based on Gss (Rno)
- Ras85D (Ras oncogene at 85D): marker via orthology, IEA based on Kras (Rno)
- Spn47C (Serpin 47C): marker via orthology, IEA based on SERPINA1 (Hsa), Serpinf1 (Rno) | implicated via orthology, IEA based on SERPINC1 (Hsa)
- Spn55B (Serpin 55B): marker via orthology, IEA based on SERPINA1 (Hsa), Serpinf1 (Rno)
- Spn53F (Serpin 53F): implicated via orthology, IEA based on SERPINC1 (Hsa) | marker via orthology, IEA based on SERPINA1 (Hsa), Serpinf1 (Rno)
- Spn31A (Serpin 31A): implicated via orthology, IEA based on SERPINC1 (Hsa) | marker via orthology, IEA based on SERPINA1 (Hsa), Serpinf1 (Rno)
- Spn27A (Serpin 27A): implicated via orthology, IEA based on SERPINC1 (Hsa) | marker via orthology, IEA based on SERPINA1 (Hsa), Serpinf1 (Rno), Serping1 (Rno)
- Tre1 (Trapped in endoderm 1): implicated via orthology, IEA based on Mtnr1b (Rno)
- CG31704 (uncharacterized protein): implicated via orthology, IEA based on Spink1 (Rno)
- hop (hopscotch): marker via orthology, IEA based on Jak1 (Rno)
- Spn42Dc (Serpin 42Dc): marker via orthology, IEA based on Serpinf1 (Rno)
- cn (cinnabar): implicated via orthology, IEA based on Kmo (Rno)
- Spn88Ea (Serpin 88Ea): implicated via orthology, IEA based on SERPINC1 (Hsa) | marker via orthology, IEA based on SERPINA1 (Hsa), Serpinf1 (Rno)
- Det (Deterin): marker via orthology, IEA based on Birc5 (Rno)
- Spn28Dc (Serpin 28Dc): marker via orthology, IEA based on SERPINA1 (Hsa)
- Spn75F (Serpin 75F): marker via orthology, IEA based on Serpina1 (Rno)
- Spn42Dd (Serpin 42Dd): implicated via orthology, IEA based on SERPINC1 (Hsa) | marker via orthology, IEA based on SERPINA1 (Hsa), Serpinf1 (Rno)
- Dsp1 (Dorsal switch protein 1): implicated via orthology, IEA based on Hmgb1 (Rno)
- Hsc70-3 (Heat shock protein 70 cognate 3): marker via orthology, IEA based on Hspa5 (Rno)
- nec (necrotic): marker via orthology, IEA based on SERPINA1 (Hsa), Serpinf1 (Rno) | implicated via orthology, IEA based on SERPINC1 (Hsa)
- Spn28B (Serpin 28B): marker via orthology, IEA based on SERPINA1 (Hsa), Serpinf1 (Rno) | implicated via orthology, IEA based on SERPINC1 (Hsa)
- Spn28Db (Serpin 28Db): implicated via orthology, IEA based on SERPINC1 (Hsa) | marker via orthology, IEA based on SERPINA1 (Hsa)
- Spn28F (Serpin 28F): marker via orthology, IEA based on SERPINA1 (Hsa), Serpinf1 (Rno) | implicated via orthology, IEA based on SERPINC1 (Hsa)
- Spn38F (Serpin 38F): implicated via orthology, IEA based on SERPINC1 (Hsa) | marker via orthology, IEA based on SERPINA1 (Hsa), Serpinf1 (Rno)
- Spn43Aa (Serpin 43Aa): implicated via orthology, IEA based on SERPINC1 (Hsa) | marker via orthology, IEA based on SERPINA1 (Hsa), Serpinf1 (Rno)

Further genes annotated to more specific terms (23):
CtsB, Cyp9b2, Drice, Tehao, arg, Tollo, Tl, dl, Cyp9f2, TkR99D, Dif, Cyp9b1, Decay, CG9095, Nos, Atg6, Cyp9h1, Cyp9f3, Cyp9c1, Dcp-1, Toll-9, fw, cact
